Organism: Homo sapiens
Source: Harmonizome dataset DisGeNET Gene-Disease Associations
Set type: disease
Association: gene-disease associations curated from genetic association studies
Measurement: genetic association by data aggregation from genome-wide association and other genetic association studies

Genes (50):
ACAD9 AIFM1 CFAP92 DALRD3 ELAC2 FMN1 FOXRED1 GDAP1 HIF1AN MT-ND1 MT-ND2 MT-ND3 MT-ND4 MTFMT NDUFA1 NDUFA10 NDUFA11 NDUFA12 NDUFA13 NDUFA2 NDUFA6 NDUFA9 NDUFAF1 NDUFAF2 NDUFAF3
NDUFAF4 NDUFAF5 NDUFAF6 NDUFB10 NDUFB11 NDUFB3 NDUFB8 NDUFB9 NDUFS1 NDUFS2 NDUFS3 NDUFS4 NDUFS6 NDUFS7 NDUFS8 NDUFV1 NDUFV2 NUBPL RPS6KB1 SIRT3 SLC25A10 SMDT1 STXBP1 TIMMDC1 TMEM126B

Gene set: Mitochondrial Complex I Deficiency
Link: https://www.disgenet.org/browser/0/1/0/C1838979
